microRNA set: RP11-48B3.4
Species: Homo sapiens
Database: miEAA, NPInter mature

microRNAs (1):
hsa-miR-106a-3p
